# mmu-miR-412-3p

Organism: Mus musculus
Source: RegNetwork

Targets (200):
Dnajb5, Rab8b, Tex24, Pex26, Mapre1, Med8, Ccnd2, Rsf1, AI661453, Mapk9, Mturn, Sema3a, Hdgfl3, Hnrnpa3, Arrdc3, Pnoc, Tcp11x2, Bach1, Krtap3-2, Mt4, Cd83, Taco1, C030006K11Rik, Fbxw4, Niban1,
Sh3tc2, Ephb3, Prkag2, Rnf44, Kif23, Bcl11a, Agfg1, Bud31, Cckbr, Zfta, Ets1, Zpr1, Mknk2, Selenom, Akap10, Fzd5, Tab1, Pan2, Pcsk2, Birc2, Polr1b, Taf5, Msmo1, Zfp706, Arf6,
Mapk10, Prelid1, Pwwp2b, Adam22, Eif4g3, Igsf9, Oaz1, Gpr55, Desi1, Ttc14, Sprr2a1, Trp53inp1, Podnl1, Ccdc157, Asap1, Slc15a2, Ccdc117, Tet3, Samd1, Itsn1, Aplf, Celf5, Zfx, Med1, Phlpp2,
Clock, Nck2, Stc2, Nfatc3, Mmadhc, Frmd4a, Rab39b, Bard1, Taok1, Chrm1, Slc2a8, Thrap3, Tcf20, Grn, Cnot3, a, Klf6, Cbx6, Nedd4l, Rbpj, Hspg2, Kcnq2, Opalin, Hmox2, Rela,
Tmem9b, Hnrnpa2b1, Atp2b2, Amot, Fbxo41, Adgrg5, Ell, Pcf11, Insc, Ephb1, Nrp1, Mfrp, Spem2, Bicdl2, Ercc3, Pitpnc1, Tmem183a, Bex3, Kat6b, Pycr2, Pnisr, Tmem229b, Rhcg, Bcl2l2, Fgd5,
Wdr11, Crebzf, Lzic, Ca10, Ccn5, Igf2, Bfsp1, Atp13a5, Ergic2, Txnrd1, Sestd1, Kdelr1, Lcorl, Hif1an, Tgfb3, Fktn, Hnrnpll, Emc3, Gpd2, Tmprss11e, Bcl9l, Pdzd11, Marchf8, Zfp148, Farsb,
Wnt10b, Agk, Tmem87b, Xkr7, Smgc, Garre1, Hrh1, Atxn7l3, Zmynd11, Mtch1, Pdk1, Ap5s1, Ifnlr1, Zbtb43, Sfi1, Ggta1, Sfmbt1, Mapk7, Pam, Mon1a, Arrdc4, Tfap2b, Mier3, Rxrb, Cdc42se1,
Uncx, Prx, Tcta, Dennd4a, Nefh, Nol4l, Ttn, Dclre1b, Shank2, Odf4, Ehf, Nf2, Pvt1, Col26a1, Urm1, Ccdc178, Prb1b, Ppm1h, Srsf2, Vav3, Stxbp5, Fbxw17, Chchd4, C2cd2l, Impa2
